Organism: Homo sapiens
Source: ChEA3 tissue library, endocrine glands
Content: genes co-expressed with the factor in samples of this tissue

Co-expressed genes (300):
COMMD5, HNRNPCP1, POMZP3, TAS1R3, TICAM1, HIPK4, LRRC63, ELF4, GTF2H4, KRT8P36, RRH, RP11-571M6.15, RP11-468E2.6, ABHD17AP3, VAX2, TRAF2, PPCDC, TIGD6, RBMX2P3, STAC, ACD, ZNF628, AC243945.1, NANOGNBP3, CHST13,
EIF5AP4, RP11-344L21.1, RP11-38C17.1, TRMT61A, POLD2, TBC1D3P1, KRT3, C20orf202, RP11-1H15.1, TCP10L3, ACTL7B, IFNWP18, OR5J2, RP11-473O4.1, C1orf159, EMC7, PGBD1, SLC2A7, VN1R66P, LRRC37A14P, OR4A43P, RP11-572P18.2, RP11-21C4.5, POLRMTP1, IGLVIV-65,
OR2J1, PIP4P1, RP11-146F11.3, RP11-575M4.1, TCP10L2, RAP2CP1, RP11-313H3.1, XTBD1P2, BARHL2, SPATA31A5, UGT2A3, SEPTIN7P7, FXYD7, OR7E26P, RP11-680E19.2, A3GALT2, KRT8P21, RP11-350E12.4, CENPVL3, RP11-39E3.4, RP11-782K4.1, CENPVL1, RP11-141O19.1, RP11-412B14.2, NDUFB4P12,
CH507-254M2.4, RP11-666A1.7, DNAJC30, CLPTM1, SPATA31A6, KATNB1, RPL12P23, KB-1205A7.1, CICP4, SMIM29, TSPY14P, AC004941.5, RP3-520B18.1, AK3P5, FAM90A23, IFNWP9, HSPA8P7, RPSAP24, ZDHHC16, TNRC18P2, SF3A2, TBC1D3F, CH507-145C22.2, TBL3, ARL8A,
RP11-304C16.3, PARP4P2, PSMC1P7, HNRNPA1P10, AC006014.7, MUL1, LRRFIP1P1, ALG1L9P, WDCP, GBA1, KATNA1, CYP4F23P, HES6, CTA-313A17.2, RP11-33I11.3, PTGES3P2, COMTD1, RP11-184I16.3, SLC22A1, RPL10AP3, RP11-701I24.1, HNRNPMP1, INTS15, PLP2, PMF1,
ATP6V1H, LLPHP2, SPOUT1, EIF3LP3, DOHH, SF3B4, EIF4BP6, RP11-88E18.1, TREML2, DKK4, PGAP6, COX10, DDX20, CHST14, AC092106.2, YTHDF1, RP3-522P13.2, WNT8B, RPL23AP19, CH17-60O17.4, NDUFB9P1, NDOR1, RP5-837M10.1, NR2C2AP, GABRR2,
ACTR3BP5, RSL24D1, SPINDOC, AC080002.1, LRFN4, SLC35A2, EEFSEC, AC112497.1, GSTA5, DCAF15, MAPRE1, AC012078.2, CTC-830E23.1, CATSPER1, ILF2P2, RP11-530A18.1, CCDC77, KPTN, CH507-9B2.4, BUD13, RP11-613E4.5, TSNAXIP1, CDC37, SH3GL1, GPANK1,
TMEM190, RP11-526K21.2, FANCG, ARHGAP39, SLC3A2, DNLZ, CTD-2518G19.1, DNAJC19P5, QSOX2, FTSJ1, GPR176, TNPO2, PSMD8, SNX12, RIPPLY2, LYPD1, UBA52P6, RP11-320L11.2, AQP12A, RPL12P29, HNRNPA3P3, PSMG2, NXT1, MAGEA13P, TBC1D3E,
FCER2, RGS17P1, RAB7A, AZIN2, RAB5C, DDX41, KCNJ5-AS1, ADRM1, UBTD1, EIF3I, EXOSC5, UBALD2, KRT19P1, TLCD3A, CCDC85B, ZDHHC9, PUF60, GPAA1, RFPL2, ZFHX2, OR4F3, PEA15, FASTKD5, TMEM50A, REXO1L2P,
ARPC5L, PLAGL2, CNFN, CKLF, RP11-5P22.1, SCB-64M4.1, RFLNA, ADAT3, RRP9, HRAS, ATP5MC1P6, PPAN-P2RY11, MIER2, BATF3, SURF4, PHLDA2, RAB35, RP11-435I10.4, HNRNPLP1, OR10V3P, SLC25A22, SLC35B2, HOXD11, TAF5, SLC39A13,
TAX1BP3, AC141586.5, IGHVII-28-2, AP000349.1, AP000349.2, EMC8, NUDT17, HLA-H, ACTL10, TAGLN2, RPL23AP97, THAP3, SZRD1, ERG28, MOB2, ZNF580, VAMP7, ZFYVE27, YTHDF2, MED26, CPTP, LRRC73, FAM90A24, TOR1B, TMEM53,
SART3, ISOC2, DAPK3, TSPO, LSM14B, TYW1, GEMIN4, CTD-3074O7.11, CASP3, NECTIN2, TAF4, SMPD2, TMSB4Y, PPP1R11, ISM2, ADISSP, UPF3AP2, TXN, UBQLN4, CLCF1, ZFP28, ZNF787, MYDGF, GDI1, TBC1D22B

Transcription factor: ZNF408 (zinc finger protein 408)
